# Lansoprazole Action Pathway

Organism: Homo sapiens
Source: PathWhiz, Enrichment Map gene sets

Genes (10):
ATP4A, ATP4B, CA1, CCKBR, CHRM3, CLIC2, GAST, HRH2, SST, SSTR4

Identifier: PW000317
